IL5 (Homo sapiens): relations recorded in curated interaction databases

IL5 interacts with ATF2 (BIND) [PMID 15546613]; CDC6 (BIND) [PMID 16109380]; CSF2RB (IntAct/DIP/HPRD) [PMID 1495999, 1833065, 7957082, 11101310, 12202242]; CSNK2A1 (BIND) [PMID 15893730]; CSNK2B (BIND) [PMID 15893730]; CTDP1 (BIND) [PMID 15893730]; DR1 (BIND) [PMID 15893730]; DRAP1 (BIND) [PMID 15893730]; E2F1 (BIND) [PMID 15706352]; E2F2 (BIND) [PMID 15706352]; E2F3 (BIND) [PMID 15706352]; E2F4 (BIND) [PMID 11799067, 15525513, 15706352, 15782160]; ERCC3 (BIND) [PMID 15893730]; FOXM1 (BIND) [PMID 15654331]; GTF2F1 (BIND) [PMID 15893730]; IL5RA (BIND/IntAct/DIP/BioGRID/HPRD) [PMID 1495999, 1732409, 7721873, 7957082, 8454628, 10823900 and 2 more]; JUN (BIND) [PMID 15546613]; KDM5A (BIND) [PMID 15949438]; MCM5 (BIND) [PMID 16109380]; MED23 (BIND) [PMID 15893730]; MYC (BIND) [PMID 15944709]; ORC1 (BIND) [PMID 16109380]; ORC2 (BIND) [PMID 16109380]; ORC4 (BIND) [PMID 16109380]; POLR2A (BIND) [PMID 15899964].
IL5 interacts with POLR2D (BIND) [PMID 15893730]; RB1 (BIND) [PMID 15949438]; RBL2 (BIND) [PMID 15525513, 15949438]; RHOBTB1 (BIND) [PMID 15949438]; S100P (BioGRID) [PMID 36233301]; STAT5A (BIND) [PMID 15735688]; SUB1 (BIND) [PMID 15893730]; TAF1 (BIND) [PMID 15899964]; TBP (BIND) [PMID 15893730].